Organism: Escherichia coli K-12
Source: Gene Ontology annotations
Aspect: molecular function
Evidence codes: IBA biological aspect of ancestor; IMP mutant phenotype; NAS non-traceable author statement

Genes annotated directly (2):
- mglA (D-galactose/methyl-galactoside ABC transporter ATP binding subunit): enables, IMP PMID:4359648; IBA
- mglC (D-galactose/methyl-galactoside ABC transporter membrane subunit): enables, IMP PMID:4359648

Complexes and other annotated entities (1):
- Beta-methyl-D-galactoside/galactose ABC transporter complex: enables, NAS PMID:6294056

Further genes annotated to more specific terms (3):
fucP, ytfR, galP

GO term: galactose transmembrane transporter activity
Enables the transfer of galactose from one side of a membrane to the other. D-galactose is widely distributed in combined form in plants, animals and microorganisms as a constituent of oligo- and polysaccharides; it also occurs in galactolipids and as its glucoside in lactose and melibiose.
Identifier: GO:0005354
Parent terms: is a hexose transmembrane transporter activity
Child terms with annotated genes: galactose:proton symporter activity (2); ABC-type D-galactofuranose transporter (1)
